Organism: Homo sapiens
Source: miEAA, GO Annotations indirect mature

microRNAs (21):
hsa-miR-548e-3p, hsa-miR-4503, hsa-miR-125a-5p, hsa-miR-2053, hsa-let-7a-5p, hsa-miR-548ae-3p, hsa-miR-6792-5p, hsa-miR-548aq-3p, hsa-miR-3065-5p, hsa-miR-548ah-3p, hsa-miR-548az-3p, hsa-miR-548am-3p, hsa-miR-548ar-3p, hsa-miR-548aj-3p, hsa-miR-3529-3p, hsa-miR-548a-3p, hsa-miR-548f-3p, hsa-miR-8068, hsa-miR-186-5p, hsa-miR-548j-3p, hsa-miR-548x-3p

microRNA set: intraciliary transport particle B binding (GO:0120170)
